# CEFTAROLINE FOSAMIL

Organism: Homo sapiens
Source: Probes & Drugs

Targets (8):
- MRCA: inhibitor; drug target
- DACB: inhibitor; drug target
- MRDA: inhibitor; drug target
- MECA: inhibitor; drug target
- DACC: inhibitor; drug target
- FTSI: inhibitor; drug target
- DACA: inhibitor; drug target
- MRCB: inhibitor; drug target
